Organism: Bos taurus
Source: Gene Ontology annotations
Aspect: biological process
Evidence codes: IDA direct assay; IEA electronic annotation; ISS sequence or structural similarity

Genes annotated directly (2):
- GH1 (growth hormone 1): involved in, IDA (occurs in mammary gland; happens during lactation) PMID:2731415
- BRCA1 (BRCA1 DNA repair associated): involved in, IEA; ISS

Genes annotated directly: involved in, IEA (7):
ACADVL, ANGPTL4, ERLIN1, ERLIN2, KIF12, TRIB3, UBR4

Further genes annotated to more specific terms (1):
- SIRT1 (sirtuin 1)

GO term: negative regulation of fatty acid biosynthetic process
Any process that stops, prevents, or reduces the frequency, rate or extent of the chemical reactions and pathways resulting in the formation of fatty acids.
Identifier: GO:0045717
Synonyms: down regulation of fatty acid biosynthetic process; down-regulation of fatty acid biosynthetic process; downregulation of fatty acid biosynthetic process; negative regulation of fatty acid anabolism; negative regulation of fatty acid biosynthesis; negative regulation of fatty acid formation
Parent terms: is a regulation of fatty acid biosynthetic process; is a negative regulation of fatty acid metabolic process; is a negative regulation of lipid biosynthetic process
Regulates: negatively regulates fatty acid biosynthetic process
Child terms with annotated genes: negative regulation of prostaglandin biosynthetic process (1)
